Breast_Amatschek04_39genes
Homo sapiens, GeneSigDB

Table 3 List of genes selectively over-expressed in breast carcinoma  Lung adenocarcinomas  Lung squamous cell cancers  and Renal cell cancers  All genes listed exhibit at least a two-fold up-regulation compared to the highest expression value in any critical normal tissue in at least 20% of a given tumor type. Additionally  the number of times a gene was detected in the libraries (m) and the frequency by which a gene was at least two-fold up-regulated in a specified tumor type (k/n) is shown. (Also looks at lung and renal cancer.) 

Tissue: Breast
Study organism: Human
Platform: Custom cDNA Array
Source paper: PMID 14871811, Table31

Genes (39):
BST2 CCL19 CCND1 COL1A1 COL1A2 COL3A1 COL5A1 COL6A3 CTSK FN1 H3-3B HTRA1 IFI44L IFI6 IFIH1 IMPACT MLPH MMP11 MMP13 MYOF NAT1 NME1 NME2 NUP205 PBX1
PDGFRB PLAU POSTN PRLR SPARC STC2 SUB1 SULF2 TBL1X TFAP2B THBS2 TPBG VCAN XBP1
